Factor: GATA1 (GATA binding protein 1) (part 3 of 7)
Species: Homo sapiens
Database: GTRD 20.06
Method: at least one ChIP-seq meta-cluster of the factor in the promoter, -1000 to +100 bp from the transcription start site

Bound genes, continued:
RPS11 AL031432.3 SLC27A3 TEX22 EPHB4 STK31 ENSG00000204904 MIR4322 ENSG00000269514 AC116036.2 AC002101.1 ATP5F1E TAGLN2 PNPLA7 SQSTM1 AC017002.1 ENSG00000232912 LOC124900469 RALBP1 BCL11B PCNT DIO2 AC139530.1 TCL1B RPL26P30
USP33 IGHVIII-38-1 AC020656.1 RWDD3-DT SNAPIN SYN2 CLOCK AC008406.3 GTSE1-DT PARP16 ZSCAN21 CASP9 SAP18P3 OR9I3P MIR1207 RPS6KA4 GPR155 LINC01538 ENSG00000272459 DLGAP5 ARHGAP6 AC026191.1 PXMP4 SBF1 MIR557
FUCA2 CCDC28B ENSG00000253237 CINP ZNF43 LINC01687 ENSG00000230204 SCOC LINC00578 WDR3 INVS AL391335.1 S100A1 HEMGN CIAO3 MSH5-SAPCD1 KLHDC8B C22orf23 AKAP8L TRAPPC12 AFG2B ATP8B4-AS1 ZG16B MET ENSG00000258982
ADGRE2 PDLIM1 COX4I1 FAM131B-AS2 KDM6B ENSG00000254518 SNRPC LITATS1 ZNF484 ENSG00000227803 MTATP8P1 ENSG00000274605 ENSG00000254333 ENSG00000167807 LONRF3 COX16 HSPA8P3 ARAF CCDC40 IBTK AC244035.2 MUCL3 ENSG00000282907 TPSAB1 ENSG00000265342
HCCAT5 AL360182.2 RNU4-70P ENSG00000248458 LEKR1 RTN4 RNU6-1309P PTPRH TMEM191A PFKFB3-AS1 SAP25 JSRP1 PHF21B ENSG00000258896 DDX50 UNC119B TRIM37 GNL3L RPL5P14 AC015871.4 NAA10 ENSG00000238123 ENSG00000228453 ENSG00000169093 AQP11
COPS7A ENSG00000261226 PRKAR2A AVPR1B-DT RHBDD3 NOLC1 RBM14 FOCAD YPEL1 HNRNPA3 AC021860.1 FHIP1B ENSG00000229143 ENSG00000214110 METTL22 GNAZ TMEM242 NFU1 AC104389.2 PKP3 LOC102723305 ENSG00000278200 MTF1 IER5 AC108863.2
ENSG00000262660 INHA TSSC4 TOM1L2 ENSG00000154874 SH3BP2 MPHOSPH9 AC090970.2 AC242426.2 TRMT9B JRKL ENSG00000225421 ENSG00000230789 TTC13 ZNF547 LINC01293 NOVA2 AC092119.3 TRPC4AP ENSG00000244619 RNU6-2 RNU6-122P BAMBI RBM10 SFR1
HCFC2 ENDOG ENSG00000273782 AKIP1 ENSG00000258620 ENSG00000270761 PART1 SRSF7 MCM3AP TRCR1 MIR4529 ISCA1 EPHA2 DPY19L3-DT SNORD114-5 PLEKHA3 AL035078.2 EIF2AK4 ENSG00000283108 RNF144B PDGFB OS9 AC009464.1 FRG1-DT DCAF16
PDGFRA AC023813.1 MPG GRASLND ZBTB4 VCPIP1 NDUFA6-DT AP4B1 EYA3 AJ011931.1 SLC6A12-AS1 ORMDL1 MATR3 AC009812.3 FOCAD-AS1 AL671710.1 COX6A1 PROC MRTO4 RNF32 AC008764.6 RNA5SP296 ENSG00000280347 AZI2 ENSG00000258741
AL645941.3 PDCD5 ZNF280C GRIN3A AP000474.1 ENSG00000280365 LINC02728 ENSG00000268061 SREBF2 AL355581.1 H2AZ1 ENSG00000283023 CHD4 MS4A15 DNAJC17 CDC42SE1 NEDD1 MIR100HG UBAP1 ENSG00000272721 ITPR3 GTSF1L CYP27B1 CAMKK2 IL18
NPAT VAMP7 AC082651.4 PLCD3 TMEM123 RIMS1 ENSG00000216913 UHRF1 MIR638 AC104389.5 ZNF773 FAM174B ENSG00000254829 ENSG00000280429 CASP10 ENSG00000258051 ENSG00000245694 AC021146.12 SGCA HAT1 SMAD9 AL049594.1 AC016831.1 ABCC8 TMEM62
MYO3B-AS1 RUSC1-AS1 ZNF333 LINC01558 MUC1 ENSG00000272562 TPD52L2 LINC02140 FBXO31 ENSG00000223866 RMND5B PIP5K1C AP002478.2 PDK1 PCYOX1L SSBP4 PSMA7 R3HCC1L CEP126 VDAC1 CISD3 METRNL NUDT13 XRCC3 ISL2
ABI2 MTIF2 LIF TAF13 SNAPC5 ENSG00000176659 PPP1R13B ALG13 CMTM7 CXCL1 AKAP1-DT AL121790.2 STT3A ARL6IP6 RNVU1-31 PDRG1 KLHL17 ENSG00000223475 MRE11 UFC1 LANCL1 CHRNA7 IRF9 ENSG00000254706 PTRH1
EXOSC7 PHC2 ENSG00000267552 MED28-DT BLOC1S5 LUC7L ENSG00000277852 ENSG00000251079 AC091544.7 NUDT1 TOP1MT SAMD15 AC084036.1 MIEF2 ENSG00000179101 STRIP1 ENSG00000224579 BLVRB RNU6-564P MAP1B MS4A8 TNC ADCY1 IER3 INSIG2
CPB2-AS1 WARS2-AS1 MAST2 PLVAP SNHG21 ENSG00000257526 NOL3 ZNF436-AS1 BORA AC012615.5 HOXC9 TIAL1 RNU6-1005P URM1 OR10H2 PRICKLE4 C5orf22 BRMS1 ENSG00000270892 NRAS ZNF800 AKR1C3 SOBP ISLR2 RNU4-2
GTPBP3 LINC00114 ENSG00000223867 RIPOR2 FMC1-LUC7L2 ATP2A1-AS1 MCOLN3 ENSG00000279174 ZNF101 TRMT10C FIRRM INSM2 ATXN7L3P1 IFFO2 FEM1A TMEM238L MYH15 NMU TRIM46 NAPG FKBPL TRIM59-IFT80 PAQR9 PARG MTMR9
RREB1 BCL2L11 CRIP1 CD99L2 RNF139 CDC7 AC087477.5 RBM33-DT MFSD6 AL592430.1 ENSG00000175779 RNA5SP200 SNX29P2 TENT5C-DT FAAP24 ST3GAL1 ENSG00000276609 LACC1 CLDN10 TMEM200B PRC1 SLC35D4 LOC100419073 DIXDC1 CD5
IRX5 ENSG00000259843 PKDCC GSDMB DXO SPSB4 ENSG00000279480 ZNF575 EEF1A1P23 SLC35G2 AC009133.4 ENSG00000232603 AL355306.2 TBX5 SLC25A53 AC128687.2 FRAT2 GORAB-AS1 SPTA1 LINC01290 CSRNP1 ENSG00000236617 AC005008.2 BRD9 P2RX5
RPLP1 CYB5A ZNG1B ENSG00000261458 ENSG00000223508 SCMH1-DT ENSG00000224407 SPECC1 BRI3BP C1orf105 NDUFA5 NDST1 MRPS16 COMMD1 CHURC1 ARSK ENSG00000276690 PGAM1 AC009093.4 LATS1 SH3GL1 WDR74 RBM5 TSG101 GALNT6
KLHDC9 CPAMD8 MRPS12 RNA5SP395 CLDN17 ECI2 EHBP1 H4C16 NFE2L2 AZGP1 U91328.3 SP9 ENSG00000258012 H2AC4 HSFY3P KRT10-AS1 ENSG00000255672 ENSG00000259424 AC004803.1 AC013762.1 TMEM218 ZSCAN23 PDXK ZNF627 B3GALT6
DMKN ITLN2 SPINT3 SNORD60 MIR133A1HG SKA3 HNRNPA0 CDK7 ENSG00000251322 NUP93-DT ZNF256 MYO19 CIBAR1 TMEM91 AC103591.3 AFF2 BSN-DT MIR3156-1 ANAPC2 CDPF1 AP1M1 PSME3 CLEC2B KIF22 SFT2D1
CELF2 TVP23A AC012150.1 NOM1 AC087190.3 ENSG00000224968 AC092117.1 OR10A4 DUS4L SHPK PEAR1 AC022098.2 ENSG00000269737 BAAT GCNA LNCSRLR MKRN3 IQCH RNU6-678P RAB2A ENSG00000260057 THOP1 TMEM183A UBE2J2 ENSG00000277922
SRA1 MTA1 AC022706.1 ENSG00000276470 MDH2 RASD1 TMEM92 NME2 ENSG00000256100 LAMA3 HNRNPA2B1 ZNF324B SPOP AL355870.1 CHRNB1 ENSG00000258998 RBM6 MTMR12 ENSG00000251550 DSG2 ZFP37 MT1X CHKB-CPT1B ZFAND2B MIR3120
SPATA13 EMP3 ZNF577 SLC35B1 RABGAP1 ENSG00000254064 TGS1 LINC02955 ENSG00000236848 OXA1L-DT ZNF726 EFTUD2 RAB27A ENSG00000267385 ALPL CERCAM CTDSPL PPP4R3B RNF212-DT KDELR1 PAOX CYB5D2 CABLES2 ENSG00000236519 SHPRH
ENSG00000272508 CFAP210 ADRA1A BCLAF1 GTSF1 EPN2-AS1 ENSG00000242337 AC093903.1 ENSG00000268790 RHOBTB2 ZNF662 PTP4A1P3 TSLIG1 ENSG00000266929 FAM86KP CCND2 ENSG00000266117 LINC01504 AC067817.1 AC092667.1 MIR15B AC019349.1 RHBG CD46P1 ALKAL2
LINC-PINT RAB34 ENSG00000279259 PIGL MTND4LP7 STAMBP EIF1AY GLOD4 CAPN5 CCHCR1 PTH2R AC008443.4 C7orf25 ZNF714 ENSG00000254692 LOC105372253 LOC100287355 ENSG00000250250 METTL25B SLC6A3 AC026471.3 DARS1-AS1 VTI1A SOAT2 ENSG00000260282
TRIO TRDN SLC30A3 TRDMT1 DCTD NDUFB11 RASL10A AC010761.5 POFUT2 B4GALT4 UBR3 DUSP28 UBE2J1 IQGAP2-AS1 ENSG00000230832 NIPA1 MOK GAPDH ENSG00000229820 ABHD14B ENSG00000229357 ENSG00000255121 Vault-3 ENSG00000257221 TUBB6
ZC3H11D CEP57 TXNDC12 SNTA1 ENSG00000230124 MIR181C MIR3143 RAPGEF1 WNT2B MANSC1 SKA1 UNC79 PERP ENSG00000237276 SEC61B ENSG00000273217 SETX AC002310.4 ENSG00000265818 ZNF703 PRKAR1A TBP ENSG00000251151 FADS1 GNA13
TPD52L1 WWP1-AS1 AC008655.2 MBOAT4 TDG NCS1 ZNF764 ASB7 RNU6-9 MARCHF4 FBXO24 PPP1R36 MICOS10-DT SNORD55 DDX42 VAMP4 ENSG00000266802 ATP10D GPD1 QRICH1 RORA-AS1 FITM1 FAM114A1 LIAS ENSG00000257094
BICDL1 AL049612.1 RNA5SP243 AC092171.4 FRMPD1 MIR3124 COL11A1 DCPS VEZT RNA5SP379 AC019209.1 OGDH EML3 SNORD102 LSM11 AL354707.1 POLR1HASP AC098614.1 RPL21P24 VDR NEDD4 ENSG00000280308 SHLD2 USP9X PIGG
ENSG00000221514 LOC105371757 DIAPH3 ARHGAP26 AC020659.2 CFAP44-AS1 ENSG00000280161 ENSG00000214264 ENSG00000283483 AF129075.2 C19orf44 NRAV AC010735.2 AC008735.2 SNORD15A IFI27 AC103724.3 VAV2 TBXAS1 ENSG00000232320 GNG7 TMEM143 SPATA12 ENSG00000265118 RBMS1
PARP2 USPL1 DGKH ENSG00000225938 RPL36 SOCS5 HOOK1 ENSG00000240875 ENSG00000279584 AC135048.3 MIR4637 KLF11 B4GALT7 HIVEP2 AC009145.3 ANKRD49P2 SLC25A45 ENSG00000263063 ACOT8 COG8 C11orf24 ENSG00000275693 SYF2 AC092068.1 STAU1
ZNF696 H2BC20P KIF5B ENSG00000111850 SERINC2 RNU6-565P NPM1P50 AC010907.2 RN7SL445P AL713851.2 DNAJC6 ZNF845 HTRA2 LOC105369147 ENSG00000250982 NAMPT ABLIM3 RBM42 MIR6802 MIR4437 GAK HOXC4 CDR2L ENSG00000203546 CD1B
FGF14-AS2 TMEM161B-DT LTAP1 PGC SERPINB13 ENPEP CSNK1E ENSG00000278694 MINDY2 TNKS ZC3H12C G3BP2 CALM2 NDUFA9 RNA5SP96 NDST3 ENSG00000276089 ENSG00000229766 C2orf68 RNU6-92P ENSG00000231345 UBXN10-AS1 ENSG00000217372 SPC24 PKNOX2-DT
MRPL27 RWDD2A KRT18P6 RAPSN MAPRE1 CREG1 MIR4256 ATP6AP1 RPS3P5 TRAF3IP2 EXOC2 MIR548H2 MAP7 DGAT2 ENSG00000223669 AC074032.1 ENSG00000262099 LOC105372990 EIF4G2 TIMELESS ZNF229 EDC4 VDAC3 PXYLP1 CFL1P1
AF129075.1 ENSG00000215790 ENSG00000272259 MDP1 RASSF3 EDA2R CFAP20 MIR5188 MORC4 MMACHC CSRP1-AS1 LSM8 ENAM DUSP1 CHUK ARV1 COMMD3 ENSG00000259984 NOP16 CXCL16 ENSG00000235945 HAUS8 RBM15-AS1 METTL17 AIRIM
HACL2 DPH3 MTND6P9 ENSG00000248126 FAAP100 LEAP2 AC015845.2 MAGI3 LINC02897 NKIRAS1 IL22 PURB FAM193B MFSD12 VEGFA ZBTB2 HLF OLIG1 PNRC1 MIR4453HG ENSG00000249514 REL-DT AC022511.1 SBDS RAD23BP1
ZNF850 ENSG00000269119 MTX1 NCSTN FLII MAP4K3-DT LRRC74B ACTR5 FZD7 TNFSF10 ENSG00000225513 MAN2B1 ENSG00000174840 TTYH1 ENSG00000267097 IGF2BP2 TXLNA ACSL6 CIT FAM86C1P SEMA4G CD276 ARHGAP27P1-BPTFP1-KPNA2P3 AC007991.3 AL109614.1
ENSG00000250411 MAP3K4 FIZ1 ANTXR1 COQ7-DT IFT20 HCG27 ENSG00000228709 AL359636.1 CALY MTDH CMTR2 GREB1L METTL16 MC3R FYN EEF1A1P39 ENSG00000231160 DLX6 ZNF419 TRAJ50 ASCC1 DAG1 ENSG00000271888 GATA6-AS1
ANKRD36 AP002815.1 PCSK7 CCT3 CHIC2 NCAM2 PGM2 MS4A6A ZNF138 ENSG00000259060 EXOSC8P1 RNA5SP368 CCP110 IL12A-AS1 CACNG7 EPC1-AS1 RBFOX2 LINC02611 CREBZF ZNF717 MAEA RAB22A PCDHA4 FAF1 TBC1D5
HTD2 SYNE3-AS1 OIP5 MRPL13 CCDC24 RNF208 ENSG00000253493 ZNF702P AC116913.1 CYFIP2 TGIF1 B4GALNT3 RPS14 ENSG00000271278 ENSG00000270419 ENSG00000203497 AC009065.7 GPR108 ACTR6 CAMSAP1 ACTN3 TUSC3 ENSG00000270492 BRINP3 AC245060.6
PTPRF DDX4 PROX1-AS1 SLC6A7 P3H4 AK1 KLHL8 F11 NAT9 ZC3HAV1L ENSG00000279173 EXOC8 LINC02739 GALC ZNF784 MIEF1 AC078909.1 H2BC17 SPTAN1 CCNC SLC27A2 RPL17-C18orf32 FZD9 DHX9 ENSG00000267321
SYVN1 KIN LOC124901122 ZFAND6 AKR1C1 DNAJB12 IL17RC ENSG00000235497 MZT2A NAA15 AC011891.2 AC012313.9 ABL1 ENSG00000257835 ACAA2 ALOX12B ENSG00000260101 OLFML2A LINC02210 TBX20 UTP6 PDIA3 FKRP ZFYVE21 LRRC34
IGLVIV-53 B4GAT1-DT ZNF701 ENSG00000272822 ZGRF1 SP6 PPIP5K2 ZDHHC18 LOC101927702 MYCBP N4BP1 GSE1 LRRC56 ZNF512 DDX27 RANBP10 RN7SL749P AC008622.2 AC005828.3 YTHDC2 ENSG00000280717 PURPL GEMIN4 RAB43 ENSG00000171570
ZNF710 PDXDC2P EBF4 RAI2 KRTAP10-3 BACH2 MSL2 ENSG00000260572 AC015726.2 HSPA9 AC007036.2 CDR2 STING1 HAGH WNT5B RNU4-1 KIF12 TRAPPC6A LINC01376 TBC1D10B CEACAMP7 THAP12 KCNK12 APOL4 ADGRA3P1
IFIT1 SLC25A29 LOC100421259 CAMK2G DCUN1D4 ENSG00000200084 PMS2P3 TSPAN15 RPL7AP48 GBF1 WNT3A WDR12 ARL5C ENSG00000230323 PTK6 RN7SK CEP97 PKP2 SLC6A12 UBE2I CDK5RAP1 LOC101928894 PPIE AIG1 FH
MOB3C PDCL ENSG00000280331 ENSG00000267858 PYGL ADI1 AC096631.1 ENSG00000279265 RPL18P4 ENSG00000237193 ERCC6L H1-5 LOC100421173 CDSN ENSG00000271949 MSI1 TNFAIP2 TRIM23 ENSG00000277764 LOC102546299 ENSG00000278217 FABP3 FRA10AC1 EPB41L4B SYN1
MIR548AH AMDHD2 CD2AP RNA5SP22 MARCHF5 ENSG00000250159 CPLANE2 ZC3H15 ENSG00000264920 ISOC1 ENSG00000224897 MIR4431 SEC23B FYCO1 MRPL42P6 ZNF516-AS1 HARBI1 MATN1-AS1 EGF MIRLET7F1 RNA5SP74 ITGA5 LGALS8-AS1 NEK9 AC092336.1
LMO2 MIR3678 GBGT1 UVRAG SNRNP27 REV1 LINC02352 SLC6A19 ABTB1 MIR4519 PTPRR NUDT15 AC017083.2 SDHAP4 NDUFB3 LOC101929270 PITPNA-AS1 DPYD DYTN PCBP1 VN1R12P C20orf96 AC069234.5 MIR4449 APRT
RN7SL473P DUT-AS1 SEC14L2 PRKX ABCB4 ENSG00000229407 AC012615.1 QTRT1 CPPED1 PLEKHM2 SCARNA9 HRH1 TEX2 ENSG00000234159 PBX4 SYT8 CENPT UNK ENSG00000260927 PTPRK CHMP3 MCF2L2 APLF TGFB1 CTBP1-DT
SPINK5 ZDHHC4 MYO15B ZFAND3-DT PLBD1-AS1 SLC2A11 ENSG00000236953 CNPY3 NEB SLC9B1 OTC CPNE2 GAA ABCA3 RPS6KA3 ENSG00000254893 RAB3IP-DT DUS1L MVK MRPL22 COPB1 LRP4 LOC124900775 ST3GAL4 LDLRAD3
GGT1 TSPOAP1 ENSG00000279362 RHEX BCL2L1 HOXB5 RNU6-559P LOC101927413 DLG1 SPDYC ENSG00000267319 USP46-DT CSNK1G1 ENSG00000267340 PTDSS1 CEP85 DGCR2 PLRG1 ITGB5 EIF3C ARHGAP18 ZP2 CES2 CDH1 ITGB2
AC012184.1 FYTTD1 AC243654.3 ASAP3 NLK PROSER2 AP003973.2 FLYWCH2 ODF2 OPLAH AC104123.1 YIPF4 ENSG00000272145 TRGJP AC142472.1 ENSG00000279573 STON2 KLHL6 ZNF143 ERLEC1 HNF4A NFXL1 FOXF2 FAM24B ABCC5
SORT1 TMEM14C PRMT1 LOC124900297 AL390294.1 FSTL3 METAP1 H2BC16P BPGM ENSG00000259347 CLDN5 SAXO1 SGSH GLMP ACSL5 IRAK2 AC006065.3 OR56B3P THOC6 TNPO1 HOXA1 MIR4538 SLEAR AL358473.1 AC068672.1
ENSG00000270711 STK32B RRAS UFD1 ENSG00000251521 COX5BP2 ZNF8-ERVK3-1 RN7SL36P LINC02055 CDH5 PBX1 CLEC12B VPS26C BSG CUL5 AC243965.2 RNU6-530P RPS3AP39 COA7 AC004854.2 NIPSNAP3B TESC LZTFL1 LRRTM3 SERTAD3
PARD6A CIMAP3 SLC2A8 MLX USP7-AS1 GIT2 ENSG00000271849 NDUFA13 ADCY9 STK10 RPLP2P4 AF241728.1 ENSG00000196096 SQLE MIR924HG TTC5 ENSG00000254594 ZBED6 TUBB4B PLCD1 UBE2Z TRIM4 PPP3CA-DT ENSG00000196951 RPL18A
CIMIP1 BORCS7 RETREG3 AC135012.1 SLC4A7 AC103876.1 PPFIA4 ACTR3 SLC31A1 JMJD4 C3AR1 YWHAB CTNNB1 EXOC7 ENSG00000242598 AC034102.6 HOTAIR CSMD3 RNU6-993P APH1B RN7SKP212 C8orf44 BBS4 SLN ZNF772
TCOF1 FZD6 DSCR10 DNLZ DHRS4L2 EIF4E2 AL591845.1 COQ8B GAS2L1P2 NARS2-AS1 HBG2 C19orf53 SLC26A11 BST1 SEMA3F LINC00501 CATSPERD RGS9BP GARIN5A SF3B4 MAGEB16 PLBD1 ENSG00000270299 EXPH5 SARDH
RN7SL672P IMPDH2 ADPRM ATG2B WFIKKN1 ENSG00000234685 C2orf92 BOLA1 LCMT1-AS2 RBM34 PNPT1 ENSG00000249047 CDH11 ADAMTS9-AS1 AC093074.1 TEX264 CCSER1 NQO1-DT AC027801.4 ADAMTS3 H1-9P TBC1D17 ENSG00000250264 ACSS1 CCDC9B
SETDB1 UNC93B1 KMO CCDC85B AC096992.2 LINC01465 GUCY2GP BTBD1 ENSG00000277583 ENSG00000256825 ENSG00000263020 TAF12 ENSG00000233588 RNA5SP448 TTLL1 SMKR1 HTR7P1 DMRTB1 H4C11 ENSG00000243300 AC008966.2 ULK4 CDKN2AIP SOWAHD PTPN18
NIPSNAP3A EIF2AK1 C11orf91 SFTPB ENSG00000230658 DIAPH2-AS1 ONECUT1 SNORD54 ENSG00000232228 LARGE2 OR2L1P POLR3E ENSG00000246982 CLPTM1L ATP6V1D RWDD1 ZSWIM5 ZNF548 NASP EML1 AC087388.1 SLC12A2-DT SAP30 LRRC42 ENSG00000277576
RDH12 RNF175 ENTPD3-AS1 NHLRC2 MIR762HG DPAGT1 SAMD12 EFCAB7 RNU1-58P MILR1 ATXN1 PALLD ENSG00000280388 NDUFV2-AS1 DNAJB5-DT INAFM1 IMPA2 ZNF835 MAP2K6 OSGEPL1 RNU4-24P G6PD MAP3K20 CENPK VSIG10
ADAM15 NEIL2 CTBP1-AS ISL1-DT LOC100129616 RN7SL368P HLA-F-AS1 LOC124903670 AC090559.2 SMYD3-AS1 ZNF252P VSIG10L IGHV3-41 AC011815.1 DRC5 ENSG00000266473 MIR642A ERC1 SLC5A2 LINC01229 EFNA3 ZUP1 TRAM2-AS1 DFFB ERP44
ENSG00000225832 RPP30 ENSG00000259799 ATP2B2 SNX8 RASAL2-AS1 ENSG00000253390 NUDT16L1 CNPPD1 MFN1 EDEM3 GLT8D1 IVD AL355112.1 NEIL1 HIP1 SLC5A4-AS1 STX16 PLS1 YIPF2 AC116667.1 AL133353.1 ENSG00000232554 NAA38 TP53BP2
PEX10 TP53BP1 LINC01124 EXT1 TECRL BMP8A ENSG00000274265 RNA5SP18 ABCD4 ITGAV GCKR RGS4 AP000282.1 ENSG00000268116 NELFA RIGI CDC42EP1 ENSG00000269961 AL353052.1 SETD1A DNM2 ENSG00000253603 TNPO2 ZNF668 USP30
VPS8 AHCYL2 MTPAP HJURP SLC7A8 HEPH MICAL1 F11R ENSG00000228323 ASGR1 AC068473.5 ENSG00000202360 SLC15A4 FPGT POMT1 SNRNP35 CALHM5 PEAK3 ITPRIP WDR90 ZBED5-AS1 STXBP6 PLXDC1 AC027307.1 ITFG2
APEX2 ENSG00000224441 AL391704.1 AC016957.2 TNIK PLEKHM1 IL17B LINC02166 ENSG00000232606 MIR3155A AC026471.4 ENSG00000234548 SHOC2 ENSG00000249249 CA8 ENSG00000226034 KCTD3 OR8B8 ELOVL3 ZNF738 PLD3 HMG20A SNX15 ENSG00000279368 EIF3J
ENSG00000241932 UGDH ENSG00000254979 SMAD2 LINC02356 SLC44A3-AS1 IGFL4 LOC101927687 IFRD2 ENSG00000250562 GMDS-DT MIR184 ENSG00000178882 CDC27 RNU4-9P SNORA73A DHCR7 AC008869.1 TSPYL2 TK1 NSUN5 FO393419.2 CD81 ENSG00000259557 NENFP1
HOMEZ CRYBG1-AS1 AC022973.4 ZNF596 AC013549.3 CFAP74 TRAV8-2 LIN54 RNU6-7 RFC4 HSF2 MAGI2 LINC01700 PI4K2A ZNF518A TPM4 ZDHHC1P1 SF3B3 TMEM177 TAPT1-AS1 ENSG00000225975 NRG4 PDZD11 ZIC4 AIMP2
OR5AZ1P STAT3 KCNB1 PSMB8-AS1 LOC100129344 ENSG00000232630 SREK1 NPHP4 ZFYVE16 PLEKHH1 EPOP BCAS4 ENSG00000246448 LYZ DCLK2 SRM METTL2A CDK9 ENSG00000233183 SLC38A2 FMC1 ATP5PO CLCN6 ENSG00000203709 LINC01364
SMPD1 AC004233.1 TRAPPC9 ENSG00000256237 ENSG00000261190 UNC5C NDUFA11 NBPF19 SIDT2 TRMT112 AL122125.1 RPL15P17 RNU1-149P NTPCR ULBP2 ENSG00000233820 ENSG00000271100 PPP1R16B ENSG00000255159 MAPT MRGPRX2 RAMACL ENSG00000276418 LINC02281 SPINK1
NDUFAB1 USP13 L3MBTL3 DHTKD1 MLLT3 AC107294.1 PAXBP1 GRHL1 AP5S1 KYAT3 EREG ENSG00000283515 LINC01116 TSPYL4 ENSG00000260483 MGAM SLC37A4 CASZ1 ENSG00000213172 PIGU SAMMSON AC018926.1 RNF4 AASDH ENSG00000224442
SH2D6 POLDIP2 FAR2 PRPS2 ENSG00000214584 ENSG00000228437 ZNF750 LINC00941 ENSG00000230258 RTL8A LRRC36 PMS1 MAGEA12 WAPL HDHD3 CHI3L2 H2AC20 RNASEH1 TLCD5 DHRS2 GFOD3P C9orf43 NOL4L RASL11A BRDT
PPEF1 ARF5 SMO AC004839.2 RIPOR3-AS1 LINC02226 HECW2-AS1 ENSG00000145391 ROBO3 AP005328.1 SAC3D1 OPN1SW C1QTNF1-AS1 SLC71A3P ENSG00000229989 B3GNT8 PRMT7 RGS10 BRF2 SREBF1 CRLF1 PTPRC MAP4K5 DACH1 LONP1
ANKAR NCBP2L EPB41L2 FP565171.1 ENSG00000257839 AL139023.1 ENSG00000260992 IER2 ZNF691 AL049796.1 SMN2 PSMG1 AC009365.4 TAF9 TDP1 PTPRN2 JTB LOC124903256 RUNX3 RASA1 ZNF37BP MYO15A AC068724.1 IDI2 NAGK
GDF3 RPL21P82 TF MAN1A2 ZPBP SLC7A6OS ENSG00000224727 FANK1 ZIM2-AS1 AC090630.1 HNRNPA1P45 DRC12 CCT6P1 FAM229B LOC124902803 PPP2R1A TNFRSF12A CWC25 TSR3 WDR19 CEP55 TRNAU1AP ENSG00000172014 EYA2 ENSG00000266959
UBE2D3 BBS2 SFTA3 RNF212 GTF2A1-AS1 AC025265.2 VPS13C ENSG00000279613 ANKZF1 SCTR TUBA1A RPS27AP4 HMGCS2 ENSG00000270690 SYNC LY6G6F-LY6G6D CALR3 AC134772.1 ARHGAP36 FNDC8 LZTR1 LOC124901409 COL11A2 ENSG00000269145 SLC12A3
PODXL IDI1 PAFAH1B2P2 AC004975.2 ENSG00000267852 HOTAIRM1 OR4K17 QNG1 ENSG00000253483 AC063962.1 LINC02175 ZNF155 RNU6-563P VAT1 TTI2 SPATA31D1 RNU6-111P GAS2L1 AC096586.1 LARP1B JKAMP ENSG00000244556 ARHGAP11B-DT PNKD TAS1R1
TAB1 ZNF704 TOB2 HERC4 MIR548AL RNU6-566P ENSG00000188985 MIR302CHG SNX14 ENSG00000278963 ENSG00000240790 NTHL1 ENSG00000260274 MICAL3 ERG MAPK13 ENSG00000267110 MYB AC008543.5 ARVCF DERA ZNF74 ENSG00000260778 ZNF225-AS1 ENSG00000231991
RBM18 SLC25A6 LOC124900460 PFKFB2 ENSG00000250409 MIR4736 ENSG00000235108 ENSG00000165121 AC007014.1 BAZ2B KIF21A KDSR-DT AC004233.3 CHST14 LRRC27 TIMP2 ABCG2 ENSG00000256514 VWA7 RAD9A ADRA2C ENSG00000224786 SLC4A5 CHCHD2P1 LRRC37A3
RNF123 AC135048.2 CLMP CLDN23 BBS1 RPL15P11 DPF1 ENSG00000273154 MIR4487 ERI3 ENSG00000225806 LINC02777 SHC2 CEP95 ITPRID2 ARL6 AL034374.1 NCBP1 CLPTM1 RNU6-1103P RPL7AP83 GRK4 POLR2L ELOVL7 OR56A1
RAD23A TENT4B WIPF1 MYL12A ZBTB24 RGL4 SNX27 CEP78 NUDT6 RN7SKP92 ZNF608 ELP2 WTIP ARID1A DYNC1I2 FLNB C16orf96 FRMD6 AL360181.4 OVCA2 KCNQ1OT1 STN1 FALEC AATF ZFYVE1
ZSCAN30 XRCC5 ENSG00000277444 WDR35 OR2W4P BYSL UMPS OSBPL8 NFE2 ZDHHC9 NYAP1 MIF4GD-DT FHL1 ENSG00000226110 AKAP3 ZBTB46 RXRA ACP7 EIF3M MORN1 PRUNE2 PLEKHB2 PAXIP1-DT C1orf35 ELP5
OAF CDC37 TCEA1 ENSG00000178636 ENSG00000259565 UBA3 AL033504.1 ZNF829 AL354892.1 WDR37 ENSG00000229836 SNORC ADCY3 RBMX2 RHEBP3 PLXNC1 MESP2 RPL23AP79 AL121944.1 AC036222.1 ENSG00000224669 DYNLL2-DT WDR76 FAM225B TP53I11
ENSG00000254851 MICOS10 PSMA6 MBD6 UBE2N POP5 GRK6 PTEN TAOK1 EPHB3 LINC02371 NGDN CA12 KDM2A LINC02572 WDPCP ENSG00000274760 LRRD1 KLF13 ENSG00000272894 ACTR8 ENSG00000241695 ENSG00000243583 COL6A5 MRPS9
PEX39 AC011500.3 ATF7IP STX2 ENSG00000258814 ZNG1E EGLN1 AGBL5-AS1 RNU7-96P B4GAT1 IRF3 ENSG00000255091 MIR182 AMDHD1 ENSG00000226043 PHF7 VMAC BAALC ZMAT5 TMEM107 ENSG00000259372 CNNM2 TNPO3 ZNF558 FYB1
MIR607 KRT8P19 SUPT4H1 ENSG00000282278 LAPTM4B OGFOD3 CASTOR2 BAG5 ENSG00000283627 ENSG00000230866 KAT5 FAM53A PYCARD KCNJ6 AC015961.1 IGHV1-69-2 IRF2BP1 HLA-DMA NBEA LINC01485 LILRA2 AC004771.4 DGUOK-AS1 CKS1B FBLN1
ENSG00000178082 KLHL2 CCL18 FIBCD1 GDI2 NT5C1B ASB6 ENSG00000170089 BDNF ENSG00000231996 HOXD12 ENSG00000245281 SIRT7 CHAMP1 DGCR8 TLE5 DHX33 ENSG00000232298 NPRL3 SCAMP3 ZKSCAN8 AL672277.1 ENSG00000273015 CAP1 USH1G
ENSG00000250222 ATP11A CFAP58-DT RND2 GOLGA8A LOX ARMC6 ITPKA PUSL1 ENSG00000264538 SPPL2A MAN1B1 DDR1 ENSG00000263963 TUBGCP3 LGR5 ENSG00000270865 MGP API5 LOC105372295 NOP2 MIR559 AP3S2 KLF10 TMEM87B
RASGRF1 ITPRIPL2 SLX4 ZC3H14 BATF RNF214 POP1 AC090115.1 PAPOLG CCR7 PSEN2 SPNS2 KCTD21 HCCS AL683813.1 RAB11FIP3 MRPL16 CYB5D1 MAPK1IP1L CAPN7 CHMP4B ZIC1 SMOX FICD ENSG00000239985
TOGARAM1 ADD2 GPR137C GCA PRKCB RPL21P53 ENSG00000199319 Z99774.1 MTND5P27 RN7SKP152 RNU6ATAC4P MOB4 SLCO1A2 ENSG00000245322 RPF1 SUGT1-DT SARS2 ENSG00000223725 CYP2E1 SLC25A33 ACD GCSAM SUGP1 ENSG00000235655 LINC01547
MFSD2A ENSG00000215296 ENSG00000282995 AL513320.1 DPH7 ENSG00000279369 CAV1 EFR3A HSPA4 PRELID3B MIR7854 SAGE1 ACAA1 PAK2 FOXA1 LINC02033 CS SNX29 RSPRY1 PEX5L CHRNB4 DHRS7B BLNK ENSG00000226659 RNA5SP116
AL133372.2 SNN MMP15 ENSG00000233438 DSCR9 ENSG00000258064 NUP50 AC005280.1 DMXL2 DECR2 VPS33B DYNC2I2 IFI44L DCAF6 CCDC71L DCDC2 GRAMD1A PIK3AP1 COL2A1 CCT5 RAB31 ENSG00000266036 ENSG00000268295 UBB LINC01214
MICAL2 NDUFA1 VTRNA1-2 COASY GPR37 IMMP2L CCDC59 ENSG00000236816 C19orf12 ENSG00000268230 SMUG1 RNU6-745P AP005264.1 SMG8 SNHG32 STKLD1 POLR2I TRIM34 DENND2D NT5C AC063977.6 AC022154.1 HELZ2 SNRPA HYCC1
CAGE1 AC002470.1 AC027279.2 TASOR2 ZNF16 SNORA21 LOC105372480 SNORD3J R3HDM4 AP003068.1 MTATP6P20 SFPQ LOC105274304 UBE2B CLCA4 LOC105370103 RCBTB1 FAM168B ISCA2 RAB10 ENSG00000181135 RTL10 ENSG00000145075 TOX4 PPP2R2A
CARMIL3 RPL23A ME2 EMILIN2 RNA5SP240 UTS2 TMEM198B ZNF699 MIR552 DOLK GTF2A2 AC246787.2 DNAJC28 ENSG00000256155 TRIM68 LOC124900237 RNU6-341P ENSG00000270385 TMEM175 CA5BP1 P2RY8 HSPA13 MFSD8 OSBP STAM2
ANKRD20A11P GLRX2 PIGS OPA1 KCNG1 RHBDD1 TACO1 COQ5 ZMYND12 SORBS3 DACT1 SRSF9 MTIF3 ENSG00000223653 PC ENSG00000233672 UBE2Q2P13 SPIN2P1 RPL8 NUAK1 FAM107B AC010271.2 PROS1 ENSG00000243193 KCNAB1-AS1
TMOD4 SPRYD4 CEP43 KDM5A SLC40A1 AIP ZBTB10 RNU6-1311P EFCAB13 UXT AGO2 LINC00954 DGAT1 DGLUCY ENSG00000281825 DUSP2 SMU1 AC007314.1 ENSG00000258104 YAE1 ATP5PD ENSG00000253549 OGFOD1 AL357140.2 ARIH2OS
ENSG00000282024 MROH7 LIMS1 NTN1 MGME1 SERBP1 LOC124900229 ENSG00000238058 LOC105370489 LSR SMCO1 ENSG00000229386 LLPH P2RY2 ENSG00000233766 CNTN5 FAAH ZNF124 LINC02424 LMCD1 HSD17B1 ZSCAN10 AC073046.1 AL353708.3 CWC15
WNT16 SYPL1 ATP13A1 PPM1B LMAN1L AP001267.1 TMEM158 ADRA2A SKAP1 TNKS2 ENSG00000283196 SLC25A21-AS1 ACOX1 LARP1 SMIM10 ATP6V1B1-AS1 ZCCHC3 NHLH2 CEP85L E2F2 HOXB9 ENSG00000279527 ENSG00000278013 TPP1 EIF2S3
MAGOH-DT ERC2 INO80C ZNF837 P4HA2 TNRC6A AC114956.3 CYP26A1 AL161668.1 AKT3 AARSD1 GOLGB1 AC079349.1 ARPC1A CYP1B1 ENSG00000250602 CRYBB1 CLDN7 RBM22 ENSG00000255234 LOC124904917 GPX7 AL592431.2 LINC03126 RNU4-48P
ENSG00000272086 MAK MIR4515 ENSG00000213888 RPP14 BMP1 DDRGK1 GALT HRC FBP1 FGFR4 WDR43 ADHFE1 AL365295.1 KIF27 AQP5-AS1 MIR4706 SLC4A2 EEF1AKMT3 LRP5L RTN4IP1 C3orf36 SLC25A13 ENSG00000279162 RNU6-181P
SCRN3 ACKR1 SEPTIN7 MRPS30-DT AP000640.1 C12orf56 KMT5A CYP51A1 OR2J3 AP000894.4 BIRC5 PTGFR RNU1-72P AC011511.3 ANTKMT AC020661.4 ENSG00000271219 ADGRG2 AL450468.2 NREPP2 NUDT19 BCRP8 CMIP FBXL12 FBXO15
ENSG00000225138 ENSG00000254120 IRF1 ADAM22 PLK2 C1orf167-AS1 CHCHD2 NUCLEOLIN ENSG00000238290 HAS3 ABCA15P SLC44A3 SCARNA16 SNX10 TONSL CUTA ZNF728 MARCHF10-AS1 DIP2B RPL36AP34 AP003555.2 ENSG00000253520 ENSG00000213148 MYH9 RN7SL555P
RPLP0P10 PIGH LOC105372738 ENSG00000223562 MYH14 EMC1-AS1 TTL AP000347.2 SLC17A2 FKBP9 RTKN TADA3 HFM1 SNORA63B AC104071.1 ZNF219 ENSG00000279806 ENSG00000273249 ATP2A3 ADAT3 GSPT2 RNU6-999P RNF41 TSHR RNU1-101P
GBE1 WDR93 LINC02391 R3HDM2 MHENCR ENSG00000233703 ENSG00000234384 UBE2Q2P6 ZNF844 NRN1 LOC100652758 NFATC2 AC010969.1 RNU6-169P AMOTL1 SLC61A1 NFIX TIMM23B AC025773.1 STIP1 RETREG2 PSRC1 LOC124900464 TRIM14 IRX3
TAGLN DLGAP4 GRIPAP1 AL161669.3 BIRC3 PFDN5 HSBP1L1 TTC14-DT SRSF6 ZDHHC2 ENSG00000280306 ENSG00000273712 MIR6833 AC027277.1 CRYBA2 METTL2B AL136172.1 SRD5A1 ENSG00000235910 CDC20 AC022001.3 LOC101927143 GPCPD1 FBXL4 ENSG00000237705
AC053503.5 KMT5AP3 ENSG00000111780 RNU5D-1 RAB3GAP1 NCK1-DT ENSG00000272662 NSMCE2 CIRBP RNF138 MIR194-2HG TMEM79 AC083843.2 CYP2T1P TMEM60 AC008443.3 AC093512.1 LOC101927769 ODAPH LHB AL589745.2 ZNF488 GRIK1-AS3 NABP2 HERC1
SLC25A10 BTG3 TFEB VPS41 ENSG00000228242 DNAAF2 AC137834.2 AC011374.2 NHLRC3 TPP2 AGA DUS3L CFAP20DC PRICKLE3 RCHY1 MDM2 HSPE1-MOB4 HYI-AS1 TPSG1 SNORA17B RBM7 LOC124900372 U47924.2 ENSG00000219159 EVPLL
RNU6-36P PYM1 ZBTB44-DT DENND6A ZNF692-DT TSPAN19 GLCCI1 TFAP4 TUSC2 RNU6-654P ESYT1 LOC100129607 RPL9P17 NDUFA7 ENSG00000238251 RALB RAB5A BTG3-AS1 RPS20P28 ELOVL5 RPL35P5 H4C1 ARL6IP1 ENSG00000280323 TOP1
AL391097.1 RPP38 ENSG00000267512 STARD4-AS1 ENSG00000267750 DPY19L2P3 IGHMBP2 TARDBP PRPF38AP2 TFAP2C UBE2R2-AS1 DPP8 ZNF888 LINC02377 RAF1 ZNF136 RN7SL160P METTL5 MIR191 KGD4 COMMD6 AL135786.2 ZNF7 STK24 ENSG00000230183
PLA2G4D STC2 RNU4-58P RNU1-124P ZNF544 ENSG00000226949 RNVU1-18 DNAJC27-AS1 UBQLN1-AS1 PLA2G6 ENSG00000242797 DNAI7 ETV4 TUBG1 NIPA2 CTCFL SIGLECL1 C1orf174 TXNRD3 PLPP7 ENSG00000260170 GLIS1 LINC01619 SLC26A10P ECHDC2
ENSG00000263709 STMN1 TAF15 ACKR4 PHF8 MED13 TPTEP1 CCDC122 ZSCAN5C ENSG00000280389 AC009087.1 ENSG00000279409 ANTXR2 TROAP GPALPP1 DDX3X AC100793.2 ENSG00000255075 AC006213.2 AC064805.1 NEU4 GLI2 INAVA CACNA2D4 ENSG00000245156
CEP19 SIRAL1 AFTPH GABBR1 YDJC ENSG00000277513 FAM167A MIR9-3HG AC006460.1 METTL4 PPP4C SLC25A40 RNF2 ENSG00000270702 YIPF6 THRAP3 CENATAC THRA ENSG00000240535 CYP3A137P PHLDA1-AS1 AC092802.3 ENSG00000231414 PTPRA TSTD3
LINC01234 RNVU1-2 PAQR3 GPX4 NSUN3 MBL3P RAET1G ENSG00000233730 ARHGDIG TAF7 STIL SRP72 KCNC4 APMAP AC073896.4 TATDN2 ENSG00000281079 LRRN4 IL13 PREB BICRA-AS2 ENSG00000215447 SNX22 BAG2 KRTAP19-4
ZNF215 SLC25A30 ENDOD1 ECI2-DT SMYD2 APBB1 AL136984.1 ZMYM1 PIP4K2B ENSG00000249650 AKAP13 DYM CD36 FZD3 ENSG00000272853 TRIML1 ENSG00000248278 POLR2E AL355490.2 ODAD3 SMCR8 LINC02026 RNA5SP456 NIBAN2 ZNF566-AS1
RIBC2 SEL1L3 CTNNBIP1-AS1 GLUD1P3 CDK2AP1 KRIT1 LYZL6 DNPEP-AS1 C20orf141 PNPLA1 SLC2A4 TRMU CYTIP SDHD SNORD61 AC007834.1 SLC25A16 RFX7 CEP112 MIR124-3 IGF2R LDLRAD4 LRP10 TRGV9 TMEM80
LINC01126 GFPT2 POLG-DT AC129492.2 AADACL3 LOC102723670 STAC3 ZNF142 STXBP2 ADAMTS17 XIAP EFHC2 KXD1 MEF2A SAMSN1 HILPDA-AS1 ENSG00000235237 RNU5F-7P ENSG00000231310 ENSG00000261427 BCL2L12 SPRY2 RNU4-92P hsa-mir-423 RAD23B
